# Hearing Disorders

Organism: Homo sapiens
Source: Rat Genome Database disease ontology annotations
Further genes annotated only to more specific terms: 959
Evidence codes: EXP inferred from experiment

Conditions that impair the transmission of auditory impulses and information from the level of the ear to the temporal cortices, including the sensorineural pathways.

Genes annotated directly (5):
- NIPBL (NIPBL cohesin loading factor): EXP from CTD PMID:19763162
- PRKRA (protein activator of interferon induced protein kinase EIF2AK2): EXP from CTD PMID:25554729
- SIRT3 (sirtuin 3): EXP from CTD PMID:39945816
- SRRM4 (serine/arginine repetitive matrix 4): EXP from CTD PMID:17613114
- TTPA (alpha tocopherol transfer protein): EXP from CTD PMID:10896705

Identifier: DOID:9002500
Synonyms: Distorted Hearing; Dysacusis; Hearing Disorder; HEARING PROBLEM; Paracousis; Paracusis
Parent terms: is a sensory system disease; is a auditory system disease
Child terms with annotated genes: Tinnitus (203); Hyperacusis (123); Hearing Loss (836)
